microRNA set: telencephalon development (GO:0021537)
Species: Mus musculus
Database: miEAA, GO Annotations indirect mature

microRNAs (60):
- mmu-miR-106b-5p
- mmu-miR-124-5p
- mmu-miR-1264-3p
- mmu-miR-129-5p
- mmu-miR-1306-5p
- mmu-miR-132-3p
- mmu-miR-146a-5p
- mmu-miR-149-5p
- mmu-miR-17-5p
- mmu-miR-181a-5p
- mmu-miR-1897-5p
- mmu-miR-199a-3p
- mmu-miR-199b-3p
- mmu-miR-1a-3p
- mmu-miR-20a-5p
- mmu-miR-219a-5p
- mmu-miR-23b-3p
- mmu-miR-27a-3p
- mmu-miR-297a-5p
- mmu-miR-297b-5p
- mmu-miR-297c-5p
- mmu-miR-301b-3p
- mmu-miR-30e-5p
- mmu-miR-3100-3p
- mmu-miR-3109-3p
- mmu-miR-335-3p
- mmu-miR-340-5p
- mmu-miR-3572-3p
- mmu-miR-362-5p
- mmu-miR-377-3p
- mmu-miR-378b
- mmu-miR-3963
- mmu-miR-425-5p
- mmu-miR-448-3p
- mmu-miR-466d-5p
- mmu-miR-466f-3p
- mmu-miR-466h-5p
- mmu-miR-466i-5p
- mmu-miR-466j
- mmu-miR-466k
- mmu-miR-466l-5p
- mmu-miR-466m-5p
- mmu-miR-466n-5p
- mmu-miR-466q
- mmu-miR-467f
- mmu-miR-471-3p
- mmu-miR-488-3p
- mmu-miR-501-5p
- mmu-miR-5110
- mmu-miR-541-5p
- mmu-miR-542-3p
- mmu-miR-669b-5p
- mmu-miR-669c-3p
- mmu-miR-669i
- mmu-miR-669j
- mmu-miR-669m-5p
- mmu-miR-672-3p
- mmu-miR-687
- mmu-miR-7b-5p
- mmu-miR-9-5p
